PMC9456407-ijms-23-09939.nxml--Up-Regulated
Homo sapiens, Enrichr library Rummagene signatures

Study: PMC9456407
Set type: gene sets mined from supplementary tables of open-access papers
Resource: https://rummagene.com/

Labelled up (26):
APP, CD63, CTSL, CTSV, FBRSL1, IGFN1, INTS1, ITGA5, JUN, MTCL1, MYL11, MYO10, NKTR, NPY4R, NPY4R2, RASSF5, RRM2, S100A16, SDCBP, SEC14L1, SLC6A12, STAU1, TAOK1, TIMP3, TM4SF1,
TUBB2A
